# PRKG2 (protein kinase cGMP-dependent 2)

Organism: Homo sapiens
Source: KEA3, STRING library
Content: functional partners from STRING

Associated proteins (984):
RHOJ, GNAI3, MIA, MSX1, DIS3L2, TGFB1I1, FOXG1, ADGRG6, RUNX1T1, HSP90AB1, GAL3ST1, IFIT5, TTC4, TSSK6, STK4, NUBPL, PIK3CA, CNGA4, ALDH16A1, TRIM23, RHOC, PDE8B, RAB5C, POLR1A, FXYD2,
CEACAM1, MITF, RFC5, NR5A1, VASP, PRKAG3, SCARF2, CFTR, PDGFRB, KLC3, PIK3CD, GDF3, PPP3CB, CCBE1, PPP2R5C, SPR, TBCD, RANBP6, KCNH5, BST1, KCNQ2, NEGR1, NPR3, NPR1, ALDH1B1,
TEAD2, TEAD1, IPO8, MASP1, TPST2, ADCY5, NPFFR2, SPTBN1, VEZT, PDF, ATG4D, NAA50, RNF11, PAEP, GLIS1, ARL4A, MAPT, BMP4, ATG4C, SLC26A6, HUNK, FIP1L1, GNA15, SLC26A5, CCDC17,
GTF2IRD1, ALDH3A1, SORCS1, PRKAR1B, ALDH1A1, TRIB2, RPL10L, POLR3A, TTC33, RAP2B, DNAH2, IREB2, SLC8A3, TSSK3, CFAP299, RAC2, MYO1D, DNAJC25, STIP1, MAPK1, CLTC, CNGA2, IFIT2, RSAD1, EPS8L3,
PER3, MYO1B, CORO1C, ITPR1, FOXO1, SORT1, CREB5, ARF4, ITPR2, GUCY1A2, ALDH1A3, GAPDH, EVC2, RRAD, PPEF1, SMAD4, TNNI1, MC1R, RGS11, TULP3, BSN, MED7, YWHAZ, LONRF2, PTGDS,
CORO2B, TULP4, COL11A2, XPO1, TMEM191B, CHRM5, DKK1, ATP1B2, PDE1C, GPD2, SLC2A9, DNAJC27, RIT2, MRPS18C, PIP4K2C, RERG, RAP1B, RAB22A, BMPR2, PRKAA1, TYR, SLC4A4, MOCOS, ARF1, MYLK,
ABCC4, PPP1R12C, OR13C8, GUCY2F, IFIT1B, ITPKB, PPEF2, DMKN, PPP2CA, ATP11A, ADCY3, SLC6A19, CHEK1, POLR1B, PI4KA, PI4KB, BCKDHA, PAQR3, CABLES1, C8G, ARHGAP5, MEGF6, ADH7, PYGB, CNGA1,
TXNRD1, HTR6, PIM2, NEK2, MRAS, MATN1, CTR9, ARL8B, RAB17, RGS20, PSMA2, ARL14, RYR2, SCGN, MTOR, SOX9, SERPINB10, PER2, GDF11, PEAR1, ADCY8, TMEM150C, SLC10A2, SOD2, STC2,
CORO1A, ARF3, CSNK1A1L, PDE4C, ATP1A3, PARL, NUP54, AGAP3, IFT81, FGF5, PDZK1, GNAI1, SPINK6, REM1, ADCY6, RPL38, GDF10, TPST1, GAK, UBQLN1, MYO1H, PLN, RHOU, TTC19, ALAS1,
RASD2, HELQ, ATP1A1, LGALS4, RRAS, STOML2, CAT, LPIN1, FCHO1, MAPK13, UBXN7, PDE9A, LRRC14B, DDR1, PDIA2, KCNJ2, AGMAT, NCAPG, STC1, PPP1R12B, TANC2, FRAS1, ITGB6, EDN2, KDM6A,
IHH, RAB4A, SLC26A2, DLG4, STK11, VRK1, IBSP, ZMYND12, NEURL1, ADAMTSL1, RAB24, ARL15, PIP4K2B, ERAS, SNAI2, ATP8B2, PPP6C, GBE1, PAPPA, CREB3L1, COL10A1, BMP15, TRAP1, RP1, NF1,
LEO1, SGTB, TTC28, CORO2A, GUCY1B1, EXOSC10, FOXO3, PRKACA, CNNM4, PPID, FCAR, APPBP2, DYM, LRP4, DRAP1, LASP1, CNGA3, PLCL2, PCM1, PXN, ITGB5, LONRF3, TTC24, RGS9, RGS5,
GNB3, TK1, IP6K1, RAB42, GNA14, PRKG1, CBFA2T3, DKK4, PDE5A, ATP1A4, GNG11, TMIGD1, STK38, ARR3, INF2, PRKAR1A, AAK1, ATF2, UNC119, OGT, MAPK4, ARMCX2, IDH2, RHEB, SLC8A1,
PRKAG1, RAF1, THAP9, TANC1, DPYD, UBE2I, CALM3, HSP90AA1, PDE4DIP, CNNM1, SLC25A16, CNP, PRKACB, ATP2B3, PDE1B, BBS4, MPRIP, CHRAC1, PIP4K2A, NPR2, RGS4, ADCY1, AKAP5, AFM, SLC9A3,
CATSPER4, RIT1, ADAMTSL3, CLCA4, SDHB, TBC1D1, ADCY9, MARS1, BMP3, RHOBTB3, EXD3, PDE6D, ADAMTS2, CREB1, RHOBTB2, CACNA1F, SPARCL1, RAP1A, DIRAS1, ARL6, ASCC1, STAB1, RAP2A, RGS2, GNB2,
ATP10D, CTNNB1, RAB11B, CDX2, ATP2B4, ADORA1, PLD2, STK3, ARL13B, ATP7A, GRIA2, TRIP11, ARL5C, LRATD1, CSNK1A1, COL2A1, HELZ2, SUGT1, DKK3, HIPK1, RTF1, RAB14, CREB3L2, HSPA12B, HNRNPDL,
KCNMB3, ENOPH1, ADCY7, EXD2, TLCD4, GUCY2C, RAB20, MEGF10, FNDC4, ATP11C, B4GALT7, IRAG1, FMN1, SMAD1, NEK4, PIM1, CSNK1D, VRK2, SCML4, ADGRF5, CAMK2B, SCN3B, TTC9, ADCK2, GPN2,
PDK3, ADH1C, PLAG1, PIP5K1C, MAPK14, ADH1B, MGMT, SNAP25, ADAMTS17, ANAPC1, WNT4, PPP1R12A, GNA12, KCNMB4, RABL2B, PDE7A, GNAI2, ARNT, MEPE, RAB5B, PDE7B, GLI1, ADCK5, R3HDM1, REN,
DICER1, MAST1, PDE3B, MAP2, ADCY4, PIP5K1A, IFT80, GNAT3, IGF1R, RYR3, PPP5C, RASL11A, HEPACAM, HNRNPD, GNA11, PTHLH, ATP8A1, ARF6, ZSCAN5A, NIM1K, KCNH1, GLRX, DLEU7, ALDH7A1, RPAP3,
ZSCAN5B, DSPP, SORCS2, RAB4B, CD38, ANTXR1, GNAS, CNNM2, ACTR3C, MAP4, SLC9A8, TTC12, ADH5, GTPBP3, GGN, PLIN2, POLR2C, YWHAB, PRKAG2, YWHAE, RAB5A, ARPP21, LTK, CORO1B, FOXD3,
GLT8D2, RALB, ATP10A, SHOX, TEAD3, RERGL, TRIB1, RAB31, UQCRFS1, ALPK1, GSK3B, RHOT1, PYGL, ARL4D, RASA3, GNAQ, PPP1CB, BOLA2, SPHKAP, PLCB3, HACD1, GKAP1, WDR70, PDLIM4, AKAP7,
IFIT1, PPP1R16B, LNPEP, STAB2, RPL10, PPP1CC, SMAD9, NPHP3, RUNX2, SMAD5, GDF7, SLC12A1, UQCC1, ULK4, BOLA2B, PPAT, GNB1, RAC1, SLC45A4, CDKL5, SULT2B1, CHEK2, GNA13, SNAP91, TMTC4,
JAZF1, COQ8B, IP6K2, PDE6B, COQ8A, ATP10B, COX18, ATP11B, PIM3, WDR26, H6PD, RASD1, SHANK2, LLGL2, ATP8B3, PDE6C, RND3, GRIA1, RASGEF1A, TSSK1B, ATP8A2, TREH, GNAO1, RAB12, ESM1,
SLC26A3, CES3, EMD, LRRC61, RELN, PPP1CA, PDE1A, STK40, PRAME, FHOD1, ADAMTS1, KCNU1, PLIN1, IP6K3, LCN6, AMN, GNAL, NHERF1, MRAP2, NTHL1, TMEM242, SOX10, TPI1, GUK1, ARF5,
ACAN, DNAAF4, PLCB1, IPMK, PRKAA2, MAX, NKRF, DIS3L, ANKRD17, GNAT1, SORL1, GDI2, GDF5, MELK, SLC26A4, ARL1, TMEM165, ADCY2, RAC3, DKK2, PDE4D, CSRP2, HMBS, CPLANE2, AASDH,
TMTC2, MBD5, BMP8A, MRPL44, LTBP3, XPO6, CREB3L4, TEAD4, SMAD2, RND2, TSSK4, RASL10A, PEMT, INS, THADA, GASK1B, VRK3, STK36, MAPK3, POLR3B, TMTC1, STK32A, ARL5A, NOA1, CDH18,
CNNM3, PPP2R5D, ACVR2B, CA10, RAB11A, SLC9A2, KLC2, ITGA10, MAPK6, PPP4C, ARL10, REM2, PDIA3, ANTXR2, SORCS3, PHEX, TTC16, PLD1, SMARCA4, JUNB, GEM, FAM47B, HCN3, ATG4B, CHCHD7,
PDE6A, UROD, DLG1, DIS3, CXCR5, GUCA2B, GNAT2, PPP1R17, CLPB, SLC22A15, TRPC6, FMN2, ARL17A, MYOC, PDE2A, BMX, RHEBL1, RHOG, GTF2I, EP300, MALRD1, SLC9A4, PMCH, CREB3L3, AKTIP,
SLC9A1, MGARP, TNFAIP6, ARL5B, LGSN, NKAIN3, ADCY10, PXDNL, POLR2F, SLC8A2, NHERF4, PLCB2, POLR2B, WDR77, MYO1A, CORO6, TTC8, AKAP6, ATP1B1, CDC27, ARL11, PLBD2, EPB41L1, PDCD2, PPP3CA,
CBFA2T2, SUMO1, NPPB, MAPK11, IDH1, ARL16, SYNJ1, FNDC1, BMP2, CYREN, ITPR3, RSPH3, CREBBP, NRAS, PRKAR2B, ADRB3, OR4N5, CAP2, CCDC152, TTC31, UNC45B, GNB4, NPPC, DROSHA, RAB39B,
LRRK2, GNB5, DRC9, GNGT1, MYO1C, P4HA2, RHOB, HHIP, PRKACG, PDZD7, MUCL3, SLC12A2, DMP1, NARS1, GDF1, KDM6B, ATP8B4, RAB2A, SMAD3, RAP2C, ARL8A, PIPOX, NPPA, PHLPP1, KLC1,
EMSY, ADH6, TMTC3, SOX6, ARAP3, EEF1G, TRIB3, KCNMA1, ATP1A2, GUCA2A, ANKRD44, RHPN2, OMP, MAF1, PDE8A, VPS51, CACNA1S, PIP5K1B, R3HDM2, ATG4A, IPO5, HSCB, SPECC1L, CALM1, RHOQ,
KCNMB1, STK38L, CREB3, GRIN1, PPP2CB, SDAD1, PDE4B, HRAS, RHOBTB1, LAP3, ATP8B1, PDK2, PIP5KL1, SLC13A1, PIK3CG, MED12, FKBPL, GUCY2D, PRKAR2A, RYR1, ARL3, SHH, PTS, LCORL, MEGF11,
ATP2B2, DIRAS2, GNAZ, LPIN2, PPP5D1P, MSTN, ANKRD2, BMP6, FBRS, CNGB3, CACNA1C, PHLPP2, IPO4, PPP3CC, CCDC158, GRIA4, PDE3A, BMP10, RAB2B, EPB41L3, MAMDC4, PDE10A, PDE11A, NR0B1, OTOGL,
CAP1, YY1AP1, GLUL, TOMM34, ISLR2, IFT88, INSRR, ZBTB38, TNNC2, VMAC, RASL11B, ARL9, CREBZF, TMEM72, NDUFAB1, RND1, SPAG1, LMF1, PRDM8, OPN4, KCNAB2, RPS25, SOX5, POLR2A, RABL2A,
GPI, RASGEF1B, RASL12, ARL17B, SCMH1, CSNK1E, ATP2B1, RPS19, LPIN3, TMEM236, PGC, NHERF2, ATF6B, RHOV, PDHB, ACP5, SLC10A7, TTC32, AMH, ACVR2A, SCFD2, RHOT2, ARL4C, PCSK9, NOS3,
RHOD, XPO5, IRAK2, PTH, PASK, DCT, GUCY1A1, SYNJ2, SH3GL3, CHRM1, SLC48A1, PDE4A, MAPK7, KLC4, ENAH, RBMS1, ASPM, HSPA12A, RHOF, ODAD4, DIRAS3, PIK3CB, SRR, PPFIBP1, A1BG-AS1,
PLCB4, TP53, CALM2, PER1, ADCK1, NOS1AP, SGTA, BAD, CEP104, SMTNL1, IFIT3, CDC42, RAB39A, RALA, SCARF1, MYO1G, POLR1C, ADH1A, RRAS2, NOS2, RHOA, ATF4, SNX27, ATP1B4, ANAPC4,
DPEP1, SCD5, ADH4, GON4L, RAB25, GLRX2, GDF6, LIPE, ATP1B3, PYGM, GRIP2, SMARCA2, PGD, KRAS, PHB2, PHB1, HSP90B1, RASL10B, CTNNA3, SLC2A12, PKM, ADAM8, GDI1, DNAJC3, HGD,
NOS1, RHOH, PRKX, CACNA1D, BCKDHB, CTH, TSSK2, CNBD2, MAPK12
